GO term: cellular response to oxidative stress
Species: Xenopus tropicalis
Database: Gene Ontology annotations
Description: Any process that results in a change in state or activity of a cell (in terms of movement, secretion, enzyme production, gene expression, etc.) as a result of oxidative stress, a state often resulting from exposure to high levels of reactive oxygen species, e.g. superoxide anions, hydrogen peroxide (H2O2), and hydroxyl radicals.
Identifier: GO:0034599
Parent terms: is a response to oxidative stress; is a cellular response to chemical stress
Child terms with annotated genes: cellular response to reactive oxygen species (8)
Aspect: biological process
Evidence codes: IBA biological aspect of ancestor; IEA electronic annotation; ISS sequence or structural similarity

Genes annotated directly (3):
- brf2 (BRF2 general transcription factor IIIB subunit): acts upstream of or within, ISS
- fbxo31 (F-box protein 31): acts upstream of or within, ISS
- prdx5 (peroxiredoxin 5): acts upstream of or within, IEA | involved in, IBA

Genes annotated directly: acts upstream of or within, IEA (4):
atp13a2, lonp1, pycr1, rad52

Genes annotated directly: involved in, IBA (15):
- gsr (glutathione reductase)
- gpx3 (glutathione peroxidase 3)
- msra (methionine sulfoxide reductase A, gene 1)
- fancc (FA complementation group C)
- gpx1 (glutathione peroxidase 1)
- srxn1 (sulfiredoxin 1)
- txnrd1 (thioredoxin reductase 1)
- txnrd3 (thioredoxin reductase 3)
- txnrd2 (thioredoxin reductase 2)
- gpx2 (glutathione peroxidase 2)
- nfe2l2 (NFE2 like bZIP transcription factor 2)
- gpx8 (glutathione peroxidase 8 (putative))
- gpx4 (glutathione peroxidase 4)
- msra.2 (methionine sulfoxide reductase A, gene 2)
- gpx7 (glutathione peroxidase 7)

Further genes annotated to more specific terms (8):
- adprs (ADP-ribosylserine hydrolase)
- ccs (copper chaperone for superoxide dismutase)
- oser1 (oxidative stress responsive serine-rich 1)
- prdx1 (peroxiredoxin 1)
- prdx2 (peroxiredoxin 2)
- romo1 (reactive oxygen species modulator 1)
- sod1 (superoxide dismutase 1)
- sod3 (superoxide dismutase 3)
